microRNA set: Atf4
Species: Mus musculus
Database: miEAA, NPInter mature

microRNAs (5):
mmu-miR-21a-3p, mmu-miR-302b-3p, mmu-miR-330-3p, mmu-miR-377-3p, mmu-miR-382-3p
